# Tinagl1

Organism: Mus musculus
Source: miEAA, NPInter mature

microRNAs (16):
mmu-miR-1193-3p, mmu-miR-128-3p, mmu-miR-144-3p, mmu-miR-155-5p, mmu-miR-194-5p, mmu-miR-196a-5p, mmu-miR-196b-5p, mmu-miR-302c-3p, mmu-miR-335-5p, mmu-miR-370-3p, mmu-miR-433-3p, mmu-miR-5127, mmu-miR-532-5p, mmu-miR-6539, mmu-miR-802-5p, mmu-miR-874-3p
